Glucose-galactose malabsorption
Homo sapiens, Enrichr library Rare Diseases AutoRIF ARCHS4 Predictions

Set type: genes associated with a disease
Resource: https://amp.pharm.mssm.edu/geneshot/

Genes (200):
ENTPD5, SLC51B, APOB, RAB17, LGALS4, SLC7A9, ERBB3, PHGR1, CDHR2, CCL25, NAT2, ACOX1, FABP6, MST1, SI, NHERF4, SLC6A19, CDHR5, BAIAP2L2, CYP2J2, MYO1D, MYO1A, CCDC68, FABP2, CYP19A1,
RNF128, AMN, SERPINA1, TUBAL3, ENTPD8, CHP2, CYP4F12, SLC5A12, EPB41L4B, SLC23A1, DPP4, MALRD1, C17orf78, SLC46A3, NR1H4, ACSL5, PGF, AKR7A3, KRT20, PCK1, KCNJ13, GUCA2B, SEC16B, TMEM139, A1CF,
CSH2, MAOA, OAT, LRRC66, DMBT1, APOBEC1, VIL1, ISX, CPO, SLC3A1, TINAG, TMEM37, EPHX2, MS4A10, MGAM2, GJB1, CDH17, CUBN, ACY1, SMPDL3A, PBLD, RP11-407N17.3, DEFA5, PCK2, SMLR1,
ANPEP, SOWAHA, DEFA6, ENPEP, CLRN3, MUC3A, REG3A, UGT1A5, AADAC, HNF4G, PSG3, OLFM4, MEP1A, SLC39A14, SLC28A1, RP11-400G3.5, ACE, TRIM40, UGT2A3, AOC1, PDZK1, B3GALT5, SULT1A2, SDCBP2, ACE2,
ISM2, MEP1B, EPCAM, C1orf115, CDX1, BTNL3, ENPP7, FABP1, GUCY2C, TMIGD1, CGB3, RBP2, HGD, SEMA3B, PRR15L, UNC5CL, SEMA4G, KHK, SLC34A3, CES2, DQX1, TMEM253, ITLN2, FAM3B, SLC17A4,
SLC5A9, C11orf86, C2orf72, NR1I2, MUC13, NAALADL1, FAM151A, PPP1R14D, CYP4F2, TRIM15, TMEM45B, SLC13A2, GBA3, CREB3L3, HKDC1, CDX2, MUC17, GPA33, HSD11B2, ALPI, PLB1, SLC10A2, SLC39A5, GUCA2A, HHLA2,
IL22RA1, PLA2G12B, ERICH4, REEP6, LRRC19, DPEP1, BTNL8, PRSS8, APOC3, G6PC1, SLC1A1, TSPAN8, APOA4, FMO5, ALDOB, GNA11, HNF4A, DGAT1, GDA, DHRS11, MALL, ZG16, TMEM82, HEPH, SLC6A20,
PTPRH, MOGAT2, SELENOP, TM4SF5, PLEKHG6, MISP, ABCG2, USH1C, CCL15-CCL14, PLS1, EPS8L3, SLC15A1, ADGRG7, SLC13A1, PRAP1, CYP2C18, HSD17B2, CLCA1, XPNPEP2, COBLL1, OTC, MTTP, MYO5B, UGT2B17, TM4SF20
